# keloid

Organism: Homo sapiens
Source: Harmonizome dataset TISSUES Text-mining Tissue Protein Expression Evidence Scores
Set type: tissue
Association: protein-tissue associations from automated text-mining of biomedical literature
Measurement: association by text-mining

A tough heaped-up scar that rises quite abruptly above the rest of the skin. It is irregularly shaped and tends to enlarge progressively. Keloids arise when there is too much collagen formed in the dermis during the repair of connective tissue. (BRENDA Tissue and Enzyme Source Ontology, BTO_0003669)

Genes (192):
GDF6, TGFB1, SMAD2, FN1, CCN2, RRP1, SMAD7, SMAD3, MMP1, SERPINH1, NREP, COL1A2, CD34, TGFB2, SERPINE1, IFNA2, MAP3K15, HNRNPH3, TNC, TP53, TGFB3, DCN, NEDD4, SKOR1, MMP2,
COL1A1, COL6A2, FGF2, SMAD4, SFN, CDSN, TIMP1, FBN1, ECM2, RUBCN, PCNA, SUPT5H, SFRP2, COMP, INHBA, PCOLCE, CNN2, COL3A1, CD68, TPSAB1, CDK10, IL24, KRT75, PSMC3IP, FBLN5,
MT1B, HLA-DQA2, HLA-DQA1, COL6A1, DPT, POSTN, MMP9, AVEN, TGFBR2, DDR1, RPS18P12, RPS18, MLEC, VCAN, PTER, CER1, ABCB5, SMAD6, IL11RA, MMP14, HAS3, MMP3, IGF1, JUN, TFG,
ASPN, MATN2, RSPO2, KLF7, CALD1, IGF1R, SLC39A6, CBR3, IL1B, FOXO4, KRT2, MIF, S100A9, CTHRC1, CREBBP, ATF2, DFFA, MMP24, SERPINB2, TIMP2, AVIL, CENPS, THBS1, AKT1, MTOR,
BGN, IL6, LOX, ADAM33, ATP5F1B, CASK, PIAS2, COL6A3, FAP, MAP4K4, BCL2, MMP13, TSPAN8, ANXA2, APOL1, ARHGEF1, MYO1E, HLA-C, RPS6KB2, COL14A1, ETS1, DPP4, MFAP2, SFRP1, TNFRSF1B,
MC1R, SMURF2, MMP8, DPP9, ACOT13, CASP14, NR3C1, RUNX3, F8, IFNA1, MALL, NOX3, HBA1, COL5A1, HAVCR1, HBA2, MT1A, DPP8, IL6R, PLG, STAT3, SIRT7, PGLS, HDGF, SHOX,
CCN3, OSM, GAS1, CDK11A, FSTL3, FGF1, BAX, HLA-DRB1, ESM1, MMP19, DYNLL1, DDR2, BMX, G6PD, HIF1A, TNF, TNXA, TNXB, MIR31, SP6, ID1, IL10, THY1, PLAU, NME2,
MAPK8, ANXA5, NF1, MIR21, ACTB, RDH11, IL18BP, TGFBR1, S100A4, OMD, IGFBP5, ITGA1, USP9X, ACTG1, CMA1, CASP3, SPHK2
